Set: MAGI2-AS1
Species: Homo sapiens
Database: Enrichr library lncHUB lncRNA Co-Expression
Set type: genes whose expression correlates most with the named gene across public RNA-seq samples
Resource: https://amp.pharm.mssm.edu/lnchub/

Genes (100):
ADAM20, AGO3, ANKAR, ANKRD36, ANKRD36B, ANKRD36C, ANKRD61, ATM, ATXN1, BLTP1, BRWD1, C11orf65, CCDC144A, CCDC7, CHD9, CPLANE1, DGKH, DNAJB14, ELOA2, ERCC6L2, FER, FSIP2, GCNT7, GDAP2, GPR52,
GPR82, HAPSTR1, HOOK3, INO80D, INTS6, KCNRG, KIAA0825, KMT2C, KRABD5, LNPEP, LPP, MAP3K2, MBD5, MON2, N4BP2L2, NFAT5, NHLRC2, NOTCH2NLA, OCLM, OR1B1, OR1L6, OR2D2, PBOV1, PHC3, PLEKHA3,
POU5F2, PTAR1, PURA, PUS7L, RALGAPA1, RC3H1, RGPD6, RO60, SHPRH, SLC60A2, SLC9C1, SMAD2, SNX13, SPATA31G1, SPDYE1, SPDYE5, SPMIP2, TAS2R13, TAS2R19, TAS2R3, TAS2R30, TAS2R31, TAS2R4, TAS2R46, TAS2R50,
TRIM13, TYW5, UBN2, USP45, VMP1, VPS13B, VPS13C, WDR74, ZBTB20, ZBTB37, ZC3H6, ZDHHC21, ZNF124, ZNF283, ZNF451, ZNF460, ZNF483, ZNF484, ZNF493, ZNF546, ZNF717, ZNF780B, ZNF805, ZNF891, ZNF91
